Organism: Rattus norvegicus
Source: Reactome, Enrichment Map gene sets
Note: members projected from human orthologs

Genes (4):
Rps6ka1, Rps6ka2, Rps6ka3, Rps6ka6

Pathway: CREB1 phosphorylation through NMDA receptor-mediated activation of RAS signaling
Identifier: R-RNO-442742.1
